Organism: Homo sapiens
Source: Human Reference Atlas ASCT+B tables
Organ: allen brain
References: Bakken, Trygve E et al. 2021. “Comparative Cellular Analysis of Motor Cortex in Human, Marmoset and Mouse.” Nature 598 (7879): 111–19. https://doi.org/10.1038/s41586-021-03465-8.; https://doi.org/10.1038/s41586-021-03465-8

Gene markers (2):
LOC105377209, ACVR1C

Cell type: Exc L2 LINC00507 ATP7B, allen brain
Located in: Primary motor cortex
